Organism: Homo sapiens
Source: Enrichr library Rare Diseases AutoRIF Gene Lists
Set type: genes associated with a disease
Resource: https://amp.pharm.mssm.edu/geneshot/

Genes (42):
- SETBP1 (SET binding protein 1)
- KIN (Kin17 DNA and RNA binding protein)
- RFX6 (regulatory factor X6)
- TNC (tenascin C)
- CYP26A1 (cytochrome P450 family 26 subfamily A member 1)
- SHH (sonic hedgehog signaling molecule)
- COL5A1 (collagen type V alpha 1 chain)
- IHH (Indian hedgehog signaling molecule)
- TEF (TEF transcription factor, PAR bZIP family member)
- PAM (peptidylglycine alpha-amidating monooxygenase)
- MARS1 (methionyl-tRNA synthetase 1)
- ATM (ATM serine/threonine kinase)
- ACD (ACD shelterin complex subunit and telomerase recruitment factor)
- NSDHL (NAD(P) dependent 3-beta-hydroxysteroid dehydrogenase NSDHL)
- KY (kyphoscoliosis peptidase)
- ANG (angiogenin)
- POLE (DNA polymerase epsilon, catalytic subunit)
- MUC5AC (mucin 5AC, oligomeric mucus/gel-forming)
- MAPK1 (mitogen-activated protein kinase 1)
- SPINK1 (serine peptidase inhibitor Kazal type 1)
- UTRN (utrophin)
- BCR (BCR activator of RhoGEF and GTPase)
- TRPS1 (transcriptional repressor GATA binding 1)
- CDX2 (caudal type homeobox 2)
- DHH (desert hedgehog signaling molecule)
- EXT1 (exostosin glycosyltransferase 1)
- GRN (granulin precursor)
- REN (renin)
- PDX1 (pancreatic and duodenal homeobox 1)
- FOXF1 (forkhead box F1)
- CYP26B1 (cytochrome P450 family 26 subfamily B member 1)
- ALDH1A2 (aldehyde dehydrogenase 1 family member A2)
- POMC (proopiomelanocortin)
- MAL (mal, T cell differentiation protein (MAL blood group))
- PKD2 (polycystin 2, transient receptor potential cation channel)
- CEACAM5 (CEA cell adhesion molecule 5)
- RAN (RAN, member RAS oncogene family)
- HIC2 (HIC ZBTB transcriptional repressor 2)
- MUC6 (mucin 6, oligomeric mucus/gel-forming (gene/pseudogene))
- PTCH1 (patched 1)
- MUC2 (mucin 2, oligomeric mucus/gel-forming)
- PLAGL1 (PLAG1 like zinc finger 1)

Gene list: Annular pancreas
